Organism: Mus musculus
Source: UniBind robust binding sites (part 4 of 6)
Method: ChIP-seq peaks with a well-placed motif match, within 1000 bases of a transcription start site; from most of the collection's experiments

Genes with a site, most supported first, continued:
Tars2, Gm20628, Pex11b, Gm42957, Pdzk1, Cd160, Bcl9, Notch2, Zfp697, Gm25802, Atp1a1, Ngf, Gm42679, Tspan2, Tspan2os, ENSMUSG00000104768, Rap1a, Dennd2d, 2010016I18Rik, Kcna3, ENSMUSG00000050179, Gm43746, Sars1, Tmem167b, Olfm3,
ENSMUSG00000084674, A530020G20Rik, Gm43607, Fnbp1l, Ndst4, Camk2d, Pitx2, Sec24b, Rpl34, Gm42997, ENSMUSG00000106095, Lef1, Hadh, Gm22322, Gm23196, H2az1, ENSMUSG00000105676, Metap1, ENSMUSG00000105396, Gtf2b, Selenof, Hs2st1, ENSMUSG00000105698, Miga1, Usp33,
Zzz3, Msh4, Acadm, Lhx8, Srsf11, Tmem68, Tgs1, Penk, ENSMUSG00000085996, Gm24337, Sdcbp, Asph, ENSMUSG00000092724, Gdf6, Ndufaf6, Cibar1, Otud6b, Necab1, Mmp16, Ggh, ENSMUSG00000046219, Gm11906, Casp8ap2, Lyrm2, Ankrd6,
Gabrr2, Pnrc1, Gm12368, Tzmp1, ENSMUSG00000082008, Ube2r2, Rpp25l, Vcp, Cimip2b, Arhgef39, 1700055D18Rik, ENSMUSG00000088069, Coro2a, Tgfbr1, Alg2, Sec61b, Fsd1l, ENSMUSG00000099002, Gm25053, ENSMUSG00000085654, Lpar1, Ecpas, Ugcg, Susd1, Bspry,
Orm3, Lurap1l, Gm11268, ENSMUSG00000086293, Dennd4c, Rps6, Mllt3, Gm12631, Klhl9, Gm26566, Gm12607, Dmrta1, Mysm1, ENSMUSG00000086251, Jun, Kank4, Slc35d1, Oma1, Gm37253, Gm12744, Gm12802, Tmem59, Tceanc2, Lrrc42, Ift25,
Dio1, Ndc1, Glis1, ENSMUSG00000092723, Podn, Coa7, Shisal2a, Tut4, Nrdc, Bend5, Faah, Gpbp1l1, Nasp, Zswim5, Rps8, Gm26330, Snord55, Eri3, Tmem125, Mir1957a, ENSMUSG00000086683, Svbp, Gm12898, Gm12957, Guca2b,
Hivep3, Cited4, Kcnq4, Rims3, Cap1, Akirin1, Rragc, Gm12905, Stk40, Adprs, Fndc5, Rcc1, Dnajc8, Trnp1, Selenon, Rsrp1, Srsf10, ENSMUSG00000066178, Luzp1, Ephb2, ENSMUSG00000092848, ENSMUSG00000093294, Cela3a, Fam43b, Camk2n1,
Pla2g2c, ENSMUSG00000094359, Pax7, Mir2139, Igsf21, Padi4, Crocc, Fbxo42, ENSMUSG00000085395, Efhd2, Gm29367, Dhrs3, Fbxo6, Camta1, Thap3, Hes2, ENSMUSG00000098385, Gpr153, Icmt, Kcnab2, A430005L14Rik, Arhgef16, Gabrd, Fndc10, Atad3a,
Mxra8os, Acap3, Pusl1, Rnf223, Pex1, Rbm48, Cldn12, Cfap69, Zfp804b, Sri, Dmtf1, Elapor2, Gm15734, Gm42675, Cacna2d1, Cd36, Gm22490, Pus7, Snhg26, Mir671, Dpp6, Rnf32, Dnajb6, ENSMUSG00000053121, Hadha,
Hadhb, Kcnk3, Cenpa, Agbl5, Khk, Cgref1, Cad, Mpv17, Ppm1g, AI839979, Mrpl33, Spon2, Fam53a, Slbp, ENSMUSG00000106834, Mxd4, H2af-ps1, Evc, Zbtb49, Lyar, Otop1, Drd5, Cc2d2a, Tapt1, Gm42984,
Gm43303, Qdpr, Gm43685, Sepsecs, Pi4k2b, Tbc1d19, 4932441J04Rik, Arap2, ENSMUSG00000118495, Klhl5, Gm43552, Ube2k, Gm43790, Tmem33, Gm40314, Shisa3, ENSMUSG00000106947, Kctd8, ENSMUSG00000093129, Commd8, Slain2, Zar1-ps, Gm42732, 1700019F05Rik, Scfd2,
Mir5098, Gm43086, ENSMUSG00000107337, Naaa, Gm43682, Fgf5, ENSMUSG00000089809, Tmem150c, 5430416N02Rik, ENSMUSG00000098711, ENSMUSG00000098793, Gm42690, ENSMUSG00000106586, Spp1, Gm42793, Pkd2, ENSMUSG00000106438, Zfp326, Tgfbr3, Ephx4, Gm42902, Evi5, Dr1, Fgfrl1, Gm35315,
Chfr, A630023P12Rik, Ep400, Gm15559, Gm42778, Gm43677, Gm43676, Pitpnb, ENSMUSG00000099219, Gm27680, Gm26897, Crybb1, Crybb3, Gm43094, Svop, Acacb, Tchp, 2210016L21Rik, Mlec, Pop5, Srsf9, Gcn1, Rab35, 1110006O24Rik, Vsig10,
ENSMUSG00000072688, Rfc5, ENSMUSG00000086075, Nos1, Rasal1, Gm15749, Oas1e, Erp29, Cux2, P2rx7, Setd1b, Gm43409, Gm43133, Mir7032, Gm43661, Ccdc92, Zfp664, ENSMUSG00000104932, Slc15a4, Gm43474, Mir7228, Tmem270, Stx1a, Ywhag, Gm15701,
Lrwd1, Alkbh4, Cldn15, Ufsp1, Gm43012, Gnb2, ENSMUSG00000090873, Mospd3, ENSMUSG00000105408, Gm36266, Nyap1, Ppp1r35, Mepce, Zcwpw1, Zscan21, Lamtor4, Gpc2, Stag3, Gm43720, Zfp68, Gm42815, Fam20c, Get4, Adap1, Chlsn,
Uncx, Tmem184a, Gm16122, Mad1l1, Gna12, Zfp316, BC030343, Grid2ip, Kdelr2, Gm20635, ENSMUSG00000097287, Lmtk2, Bhlha15, Gm15708, Nptx2, Trrap, Gsx1, Slc46a3, Mtus2, Tex26, Gm15997, Pon3, Sem1, Gm29591, Capza2,
Fam3c, Asb15, Arf5, Garin1b, Ahcyl2, Cpa5, Mkln1os, Akr1b10, Akr1b7, Ubn2, Luc7l2, Gm26833, Ssbp1, Gm38294, Ephb6, Casp2, Nobox, Zfp786, Zfp783, Zfp746, Malsu1, Gm29430, Hoxa4, Hoxa6, Mir196b,
Hibadh, Jazf1, Creb5, Gm16499, Lancl2, Nap1l5, Gprin3, Gng12, ENSMUSG00000053442, Rnf103, St3gal5, Tmem150a, Vamp8, Capg, Suclg1, Pole4, Dctn1, Mob1a, Sfxn5, Noto, Alms1, Gm7542, Pcbp1, ENSMUSG00000093162, Gmcl1,
Gm44036, D6Ertd527e, Gm44418, Efcc1, Gm44210, Cnbp, ENSMUSG00000107798, ENSMUSG00000108227, Mgll, ENSMUSG00000097730, Gm43999, Podxl2, Tpra1, Zxdc, Tmem43, Chchd4, Gm45217, Prickle2, Adamts9, Lrig1, Kbtbd8, ENSMUSG00000085413, Gm23703, Prok2, Gm26748,
Itpr1, Oxtr, Setd5, Gt(ROSA)26Sor, Gm16161, Brpf1, Gm43935, Ttll3, Tatdn2, Pparg, Rassf4, Hnrnpf, Ret, Erc1, Necap1, Cdca3, Usp5, ENSMUSG00000055818, Cops7a, Cracr2a, Gm44056, ENSMUSG00000056771, Gm5318, Gm47861, ENSMUSG00000108196,
Dusp16, Lockd, Ddx47, Fam234b, Bhlhe41, Tmtc1, Cnot3, ENSMUSG00000085039, Leng9, Cdc42ep5, Tmem238, Sbk3, Zfp580, Zfp329, Rnf225, Trim28, Snord23, Gm45510, Tmem160, Gm17826, Ap2s1, Hif3a, Psg16, Rsph6a, Fbxo46,
Klc3, Exoc3l2, Apoc2, Tomm40, Zfp428, Grik5, Pafah1b3, B3gnt8, Ccdc97, Axl, Egln2, Rab4b, Pld3, Zfp59, Fcgbp, Lrfn1, Lgals7, Yif1b, Spint2, Gm44872, E130208F15Rik, ENSMUSG00000109467, Nphs1, Kirrel2, Hspb6,
Proser3, Mir9769, Rbm42, Gapdhs, Usf2, ENSMUSG00000097750, Uba2, Cebpg, ENSMUSG00000108333, Zfp507, E130304I02Rik, Gm38285, ENSMUSG00000108334, Zfp619, AI987944, Gm17102, Zfp715, 1700028J19Rik, 2410002F23Rik, Gm28496, Emc10, Garin5a, Pold1, Atf5, Nup62,
ENSMUSG00000109198, Rpl13a, Dkkl1, Snrnp70, Kcna7, Bax, Gm45808, Fgf21, Fut2b, Spaca4, Lmtk3, Cyth2, Gm45444, Kcnj11, Kcnc1, Sergef, Tph1, Misfa, Gm32031, Svip, Tubgcp5, Gabrg3, Gm9962, Gm44644, Gm27252,
Nsmce3, Lrrk1, 4833412C05Rik, ENSMUSG00000109021, Gm44553, Klhl25, Mfge8, Kif7, Anpep, Cib1, Gdpgp1, ENSMUSG00000082954, Prc1, Crtc3, Platr32, Homer2, Ramac, Adamtsl3, Gm44919, ENSMUSG00000097016, ENSMUSG00000092429, Gm44704, Tmem126a, Gm44907, Gm16053,
Pak1, Emsy, Thap12, ENSMUSG00000086477, Uvrag, Gm45185, ENSMUSG00000097974, Pold3, Gm37716, Gm44545, Clpb, Inppl1, Folr2, Lamtor1, Tomt, Stk33, 1700095J03Rik, BC051019, Scube2, Wee1, Lyve1, Bmal1, Copb1, Pik3c2a, ENSMUSG00000108461,
Gde1, Abca14, Uqcrc2, Mosmo, ENSMUSG00000097343, Dctn5, Palb2, Tnrc6a, Gm30717, Gsg1l, Spns1, Prr14, 1700008J07Rik, Gm44760, Ctf1, Bag3, Wdr11, Edrf1, Dock1, Insyn2a, Ppp2r2d, Mapk1ip1, Adam8, Mtg1, Pgghg,
Cracr2b, Gm16982, ENSMUSG00000090455, Mrpl23, Cd81, R74862, Kcnq1, Phlda2, Nap1l4, Tnfrsf23, Dhcr7, Shank2, Cttn, Gm14376, Gm44930, Arhgef18, Rps23rg1, Stxbp2, Gm24288, Gm17022, Mir7065, ENSMUSG00000107742, Tfdp1, ENSMUSG00000110278, Rasa3,
Tdrp, Kbtbd11, Atp7b, Alg11, Vps36, Thsd1, Slc25a15, 1810012K16Rik, Ap3m2, ENSMUSG00000054822, Tcim, Adam9, Tm2d2, Fgfr1, Adgra2, Adrb3, ENSMUSG00000109674, Dusp26, ENSMUSG00000109869, Gm16793, Trmt9b, Dlc1, Fgf20, Mir7666, Zdhhc2,
Snx25, Gm15634, Cfap97, Cenpu, Casp3, Primpol, Stox2, ENSMUSG00000074357, E030037K01Rik, Dctd, Tenm3, ENSMUSG00000100706, Gm45832, Aga, Spcs3, Gm23329, Nek1, Klhl2, Atp13a1, Zfp866, Lpar2, Sugp1, Mau2, Nr2c2ap, ENSMUSG00000087408,
Isyna1, Pde4c, Ccdc124, Jak3, Hmgn2-ps, Slc10a7, Rbmxl1, Smad1, Anapc10, Abce1, Gab1, ENSMUSG00000109587, Inpp4b, Tbc1d9, ENSMUSG00000074228, Clgn, Misp3, Dcaf15, Cacna1a, Syce2, Rnaseh2a, Prdx2, Thsd8, Tent4b, Cyld,
Gm6658, Gm45464, Rpgrip1l, Fto, Gm45427, Mt3, Pllp, Adgrg1, Ndrg4, Gm39234, Gm22148, Terb1, Nae1, Ca7, ENSMUSG00000099465, Elmo3, Nrn1l, Slc7a6os, Prmt7, Vps4a, Gm16208, Nfat5, Pkd1l3, Aars1, Mphosph6,
ENSMUSG00000074065, Taf1c, Klhl36, A330074K22Rik, Zcchc14, Slc7a5, ENSMUSG00000074052, Rnf166, Ctu2, Cdt1, A530010L16Rik, Sult5a1, Dpep1, ENSMUSG00000069862, ENSMUSG00000097637, Vps9d1, Zfp276, Spire2, Def8, Galnt2, Egln1, Coa6, Nrp1, Mir1903, Gm32856,
Pdgfd, Dync2h1, Yap1, Gm45494, Mtmr2, 1700019J19Rik, Vstm5, Zfp846, Olfm2, Mrpl4, S1pr5, Gm48303, Spc24, Rab3d, Ccdc159, Tmem205, Zfp653, Gm16845, Gm49318, ENSMUSG00000111446, Nfrkb, Hyls1, Pate2, Chek1, Tbrg1,
Zfp202, ENSMUSG00000097205, Gm35177, Gm48565, ENSMUSG00000093745, C1qtnf5, C2cd2l, Gm48853, Upk2, Ddx6, Ift46, ENSMUSG00000110773, Kmt2a, Cd3g, Bud13, 4930448E22Rik, Gm11149, Cib2, Nrg4, Tmem266, Cox5a, Ulk3, Cplx3, Islr, Gm47174,
Neo1, Arih1, Myo9a, Senp8, Uaca, B930092H01Rik, Tle3, ENSMUSG00000074256, Rplp1, Igdcc4, ENSMUSG00000095738, Mtfmt, Ppib, Lactb, Gm28731, Gm24257, ENSMUSG00000111631, Polr2m, Gm6018, ENSMUSG00000098412, Gm23057, Tmod2, Eef1a1, Nt5e, Syncrip,
Tmed3, ENSMUSG00000100341, Gm37545, Gm16262, Atp1b3, ENSMUSG00000101615, Pxylp1, Mras, Twf2, Rpl29, Pcbp4, Gm28959, Grm2, Dcaf1, Rbm15b, Dock3, ENSMUSG00000092963, Nprl2, Cyb561d2, Tusc2, Rbm6, Rnf123, Mst1, Gm37963, Klhdc8b,
Usp19, P4htm, Arih2, Prkar2a, Ip6k2, Col7a1, Gm42523, Clasp2, Stt3b, Gm48007, Azi2, Golga4, Ctdspl, Gm2415, Acaa1a, Gorasp1, Ttc21a, Slc25a38, Ccdc13, Tcaim, Exosc7, Zdhhc3, Usp27x, 2010204K13Rik, Plp2,
Praf2, Rbm3, Rbm3os, Porcn, Dynlt3, 1810030O07Rik, 5730405O15Rik, Rp2, Rbm10, Araf, Dock11, Ndufa1, Rnf113a1, Lamp2, Stag2, Gm37564, Xpnpep2, Rap2c, Hapstr2, Mtmr1, Gabrq, Bgn, Pnck, Gm14817, Pdzd4,
Tafazzin, Fam50a, Tab3, ENSMUSG00000083114, Maged1, Eda, Zmym3, Nap1l2, Jpx, ENSMUSG00000099189, Zdhhc15, P2ry10b, Gm14939, Tmem35a, Gm15154, Mir7093, ENSMUSG00000084086, Nrk, Tmem164, Capn6, ENSMUSG00000105967, Fgd1, Fam120c, A230072E10Rik, Iqsec2,
Bclaf3, Rai2, Reps2, Gm15201, Ctps2, Zrsr2, Ca5b, Gm1720, Gm37144, Rb1cc1, ENSMUSG00000090031, Alkal1, Gm19026, Gm37489, Adhfe1, Gm29520, Sgk3, Snhg6, Tcf24, ENSMUSG00000104025, Gm15818, Cspp1, Arfgef1, Prex2, Gm23169,
Ncoa2, Gm36947, Kcnb2, 4930444P10Rik, Tmem70, Crispld1, Gm16070, Gm24075, Tram2, Gm28287, Gm7094, ENSMUSG00000099343, Ppp1r14bl, Gm24176, B3gat2, Sdhaf4, ENSMUSG00000102495, Col9a1, ENSMUSG00000053185, Khdrbs2, Bend6, ENSMUSG00000103001, Amer3, ENSMUSG00000045815, Plekhb2,
Gm8022, ENSMUSG00000102202, Cnnm4, Cox5b, Actr1b, Gm33533, Tmem131, Inpp4a, ENSMUSG00000102231, ENSMUSG00000086064, Mgat4a, ENSMUSG00000089767, Cracdl, Tsga10, Gm26805, Mrpl30, Mitd1, Eif5b, Gm37062, Rev1, ENSMUSG00000085391, ENSMUSG00000102984, Aff3, ENSMUSG00000103531, Lonrf2,
Chst10, Gm37821, Npas2, Cnot11, Snord89, Rnf149, ENSMUSG00000097083, Rfx8, ENSMUSG00000102985, ENSMUSG00000103106, Pou3f3, ENSMUSG00000060424, Gm20646, Gpr45, ENSMUSG00000100269, Nck2, Ecrg4, Uxs1, Tpp2, Col5a2, Gm8357, Gm5253, ENSMUSG00000101702, Gm28323, Nemp2,
Mir7681, Gm24251, Ankrd44, ENSMUSG00000061863, Satb2, ENSMUSG00000087022, BC055402, Maip1, Tyw5, Spats2l, Gm17234, Sgo2a, Aox1, Bzw1, Ppil3, Ndufb3, Hycc2, Gm20257, Capstert, Tmem237, ENSMUSG00000097573, Als2, Gm37737, Fzd7, Ica1l,
Wdr12, Nbeal1, 9530026F06Rik, Gm29640, Nrp2, Snora41, Gm26457, ENSMUSG00000105060, Zdbf2, ENSMUSG00000087561, ENSMUSG00000092705, Klf7, Ccnyl1, 2810408I11Rik, Pikfyve, Pth2r, Rpe, Myl1, Gm15826, Lancl1, Erbb4, Spag16, Atic, Mreg, Marchf4,
Smarcal1, Gm29185, Gpbar1, Tmbim1, Wnt6, Mir375, Ihh, Chpf, Tmem198, Gm29068, Gm816, ENSMUSG00000099561, ENSMUSG00000099364, Acsl3, Utp14b, Scg2, Ap1s3, Mrpl44, Cul3, Agfg1, ENSMUSG00000093782, Gm47955, ENSMUSG00000101784, ENSMUSG00000100190, Gm47969,
ENSMUSG00000104423, Gm24555, Psmd1, Armc9, B3gnt7, Gm28626, Nucleolin, ENSMUSG00000073627, Cops7b, Gm37447, Gm28375, Akp-ps1, Ecel1, Eif4e2, Usp40, Gm20528, Gm4753, 1700067G17Rik, ENSMUSG00000088371, Gbx2, LOC102637806, Drc11, 4930434B07Rik, Gm28721, Gm28723,
ENSMUSG00000103978, Mlph, Gm28381, Ift54, Hdac4, ENSMUSG00000101522, Ndufa10, Gpc1, Aqp12, Bok, Dtymk, Ing5, D2hgdh, Gal3st2, Gal3st2b, Gm5264, Gm15699, ENSMUSG00000067017, ENSMUSG00000101330, Zcchc2, Vps4b, Dsel, Tsn, Rnu4atac, ENSMUSG00000107722,
Gm27184, Tmem185b, Tmem177, Tmem37, En1, ENSMUSG00000101791, Htr5b, Lypd1, Tmem163, Ubxn4, Cd55, ENSMUSG00000085526, Gm28857, Gm25549, Eif2d, Gm29488, Srgap2, Fam72a, Avpr1b, Slc41a1, Rab29, Blacat1, Klhdc8a, Gm15849, Rbbp5,
6030442K20Rik, Nfasc, Gm22609, Ppp1r15b, Plekha6, Zbed6, Zc3h11a, Adora1, ENSMUSG00000096676, Adipor1, Mir1231, ENSMUSG00000054412, Lad1, Pkp1, Igfn1, Gm37759, Gm26568, Gpr25, Gm26781, 4933436E23Rik, Aspm, Ptgs2, Ptgs2os, Hmcn1, Ivns1abp,
ENSMUSG00000100954, Rnf2, Niban1, 1700025G04Rik, Colgalt2, Smg7, Shcbp1l, Gm28512, Zfp648, Cacna1e, Stx6, Gm37622, Qsox1, ENSMUSG00000102372, Tdrd5, ENSMUSG00000103705, Fam20b, ENSMUSG00000103325, Cryzl2, Astn1, Mrps14, Cacybp, 4933417C20Rik, Gm36975, Gm22357,
Snord78, Gm22489, Gm23212, Prdx6, Gm5049, Suco, Pigc, Gm38304, 2810442N19Rik, Mir214, ENSMUSG00000066752, Vamp4, Gorab, Ntmt2, Mettl18, Firrm, Gm26685, Xcl1, Tiprl, Mpzl1, Rcsd1, Gm16565, ENSMUSG00000091393, Aldh9a1, Gm36980,
Uhmk1, 4930500M09Rik, Gm7299, Olfml2b, ENSMUSG00000053925, ENSMUSG00000099119, Tomm40l, Klhdc9, Dcaf8, Casq1, Igsf9, Tagln2, ENSMUSG00000104351, Spta1, Grem2, Gm38101, Cep170, Akt3, Gm16585, 4930527J03Rik, Cox20, ENSMUSG00000086350, Hnrnpu, Gm16564, Smyd3,
Tfb2m, Cnst, Gm38169, Stum, Parp1, Mir6904, H3f3a, H3f3aos, Sde2, Lefty2, Pycr2, ENSMUSG00000103178, Gm5533, Gm37177, Degs1, Ccdc185, Mtarc1, Iars2, Gm37785, Slc30a10, Gm2061, Tgfb2, Gm29491, Gm43496, Gm55759,
Kctd3, ENSMUSG00000103669, Smyd2, Angel2, ENSMUSG00000097845, Tatdn3, Nsl1, Batf3, Garin4, Lpgat1, Nek2, Gm38037, ENSMUSG00000097416, Kcnh1, Utp25, ENSMUSG00000089683, Gm37027, Cd46, Ulbp3, Gm3318, Rmnd1, Dcph1, Syne1, ENSMUSG00000096553, Fbxo5,
Mtrf1l, Rgs17, Oprm1, B430219N15Rik, Sash1, Gm48749, Gm48748, Adgb, Rab32, Fbxo30, Epm2a, Gm48697, Plagl1, Ltv1, Phactr2, Adat2, Pex3, Gm48843, Gm46188, Gm5948, Heca, Ccdc28a, ENSMUSG00000096977, Gm18942, Arfgef3,
Gm32926, Perp, Gm48563, Slc35d3, Map7, Myb, Hbs1l, Gm29323, Raet1e, H60b, Gm26528, ENSMUSG00000097012, Slc2a12, Tbpl1, Enpp3, Echdc1, ENSMUSG00000110830, Rnf146, Gm30698, Rspo3, Gm48159, Cenpw, Trmt11, Hint3, ENSMUSG00000088600,
ENSMUSG00000110744, Hey2, Hddc2, Rnf217, Gm8793, Trdn, Clvs2, Gm15939, Calhm6, Nt5dc1, Gm47044, Hs3st5, Hdac2, Rev3l, Traf3ip2os1, Slc16a10, Rpf2, ENSMUSG00000094663, Cd164, Ccdc162, Cep57l1, Foxo3, ENSMUSG00000088165, Nr2e1, Scml4,
Bend3, 4933404K13Rik, Gm48061, Gm5950, Gm48065, Gm47389, Popdc1, Sim1, Zfa-ps, Gm47622, ENSMUSG00000112376, Fam184a, Pkib, Smpdl3a, LOC100504180, Gcc2, Ranbp2, Edar, Gm53043, Mcu, ENSMUSG00000071280, Micu1, Gm17148, Anapc16, Ascc1,
Unc5b, Tbata, Prf1, Gm48077, Eif4ebp2, Ppa1, Sar1a, ENSMUSG00000112581, Aifm2, Neurog3, Tacr2, Kifbp, ENSMUSG00000105203, Stox1, Gm26479, Dna2, Hnrnph3, Pbld2, Atoh7, Lrrtm3, Cabcoco1, ENSMUSG00000052426, Fam13c, ENSMUSG00000112566, Tfam,
Ipmk, 1700049L16Rik, Gm15398, Rsph14, Gm46234, Adora2a, Gm5779, Cabin1, Ddt, Mmp11, Mir678, Dip2a, 2610028H24Rik, Col6a1, Col18a1, Pofut2, Gm10941, Adarb1, Sumo3, Gm49325, Ube2g2, Mir1930, Krtap10-28, Krtap12-20, Krtap12-24,
Krtap10-30, Krtap10-22, Krtap10-26, Krtap10-23, Krtap10-27, Krtap10-20, Krtap10-35, Krtap10-31, 1700009J07Rik, Gm22871, Cfap410, Pfkl, Dnmt3l, Mir6908, Gm5951, Gm37514, Gm30400, Tektl1, Shc2, Gm47163, Gm25794, Polrmt, Fgf22, Rnf126, Fstl3,
Misp, Gm17134, Plppr3, Cfd, Arid3a, Grin3b, Gpx4, Atp5f1d, Pwwp3a, Ndufs7, Dazap1, Pcsk4, Reep6, Uqcr11, Tcf3, Onecut3, Rexo1, Abhd17a, Gm29093, Btbd2, Mob3a, Izumo4, Amh, Oaz1, Sppl2b,
Lsm7, Timm13, Lmnb2, Creb3l3, Map2k2, Apba3, Mrpl54, Mir3057, Dohh, Gm48551, Smim44, S1pr4, Tle6, Gm4924, Tdg, Gm47560, 1700028I16Rik, Gm38560, Nopchap1, Aldh1l2, Appl2, Gm5425, Nuak1, Gm47962, Tcp11l2,
Fhl4, Tmem263, Abtb3, Gm47363, ENSMUSG00000111884, ENSMUSG00000112418, Pwp1, Prdm4, Rtcb, 1810014B01Rik, Ttc41, ENSMUSG00000054027, Stab2, Ascl1, Gm48195, Gm6653, ENSMUSG00000112406, Slc5a8, Bltp3b, Gm5780, Anks1b, Ikbip, Apaf1, Tmpo, Gm4800,
Cdk17, Elk3, Lta4h, Amdhd1, Ccdc38, Snrpf, 4933408J17Rik, Gm18391, Cep83, Cep83os, Gm48874, Gm47599, Nudt4, Gm48428, Poc1b, Galnt4, Gm48768, Gm4781, Gm47673, Alx1, Slc6a15, Gm15666, Ccdc59, Mettl25, Pawr,
Gm23698, Zdhhc17, Bbs10, Gm28592, Gm30262, ENSMUSG00000084501, Tbc1d15, Tmem19, Thap2, Zfc3h1, A930009A15Rik, Lgr5, Taf7l2, Ptprb, Kcnmb4os1, Kcnmb4, Kcnmb4os2, Gm48403, Gm10271, Gm5781, Cpsf6, Cpm, Slc35e3, Nup107, ENSMUSG00000112711,
Saxo6, Gm4065, Gm33677, Cand1, Gm15910, Msrb3, ENSMUSG00000086522, Xpot, D930020B18Rik, Srgap1, Tafa2, Mettl1, Eef1akmt3, Os9, Dctn2, Gm47200, Gli1, Nxph4, Nab2, Ptges3, Gls2, Mip, Stat2, Cs, Ankrd52,
Gm17201, Myl6, Bloc1s1, Itga7, ENSMUSG00000107399, ENSMUSG00000087111, ENSMUSG00000081208, Eif4enif1, Selenom, Gm11947, Morc2a, Tug1, Sec14l4, Rnf215, Mir3060, Gm11956, Zmat5, Uqcr10, Nf2, Rasl10a, Gas2l1, Emid1, Kremen1, Gm11964, Dbnl,
Pold2, Nudcd3, A730071L15Rik, Ddx56, ENSMUSG00000086839, Purb, Gm24000, Nacad, Adcy1, Ccdc201, Igfbp1, Igfbp3, Tns3, Gm11990, Hus1, Gm11992, Sun3, Grb10, Egfr, Ppp3r1, Meis1, Actr2, Rab1a, Slc1a4, Lgalsl,
Gm12037, Wdpcp, Mdh1, Rpsa-ps3, Tmem17, ENSMUSG00000092626, Cct4, Fam161a, Xpo1, Usp34, Sanbr, Rel, Papolg, ENSMUSG00000084769, ENSMUSG00000085167, Bcl11a, ENSMUSG00000032985, Vrk2, ENSMUSG00000068314, Ccdc85a, Pnpt1, Ppp4r3b, Ccdc88a, Rps27a, Clhc1,
Fem1al, Cimip6, Erlec1, Snrnp25, Rhbdf1, Mpg, Nprl3, Gm12111, Rpsa-ps4, Fgf18, Tlx3, Gm12116, Ranbp17, Slit3, ENSMUSG00000082309, Pank3, Rars1, Ccng1, Atp10b, Ccnjl, ENSMUSG00000082614, Adra1b, Gm22284, Lsm11, Mir8100,
Gm12173, Cnot6, Gfpt2, Rnf130, Gm12194, Mir6919, Gm26542, Canx, Gm12199, Gm12201, Col23a1, Phykpl, Nhp2, N4bp3, D930048N14Rik, Trappc2b, Jade2, Gm39822, ENSMUSG00000108218, 9530068E07Rik, Hspa4, Uqcrq, Gm12212, Sowaha, ENSMUSG00000054450,
Septin8, Mir7671, Slc22a21, P4ha2, ENSMUSG00000036045, 4933405E24Rik, Rapgef6, ENSMUSG00000086039, Lyrm7, Hint1, G3bp1, Glra1, Mfap3, Fam114a2, 2010001A14Rik, Hand1, ENSMUSG00000083657, Larp1, Faxdc2, Or2t43, Or5af2, ENSMUSG00000106175, Trim11, 2310058D17Rik, Mrpl55,
2610507I01Rik, 2310033P09Rik, ENSMUSG00000072898, Wnt3a, Prss38, Gm15755, ENSMUSG00000108457, Tom1l2, Drc3, Gid4, Atpaf2, Alkbh5, Shmt1, Tmem11, Map2k3, Map2k3os, Kcnj12, Rps13-ps5, Slc47a2, Slc47a1, Gm45605, Epn2, Sack1g, Ubb, ENSMUSG00000087120,
Zfp287, Tvp23b, ENSMUSG00000086677, Tekt3, 9630013K17Rik, Elac2, Zkscan6, Dnah9, Gm12296, Pirt, Tmem238l, Adprm, Sco1, ENSMUSG00000084567, Gas7, Rcvrn, Glp2r, Gsg1l2, Ntn1, Pfas, Gm12306, ENSMUSG00000088787, Per1, Hes7, ENSMUSG00000087003,
Chd3, Kdm6bos, Eif4a1, Tnfsfm13, Tnfsf12, Fgf11, Tnk1, Mir6924, Acap1, 2810408A11Rik, Neurl4, Eif5a, Slc2a4, Phf23, Acadvl, Slc16a13, Gm21988, Rnasek, Arrb2, Pld2, ENSMUSG00000072768, Gm12316, Chrne, Pfn1, Eno3,
Gm12320, Zfp3, ENSMUSG00000093858, Rpain, Nup88, Dhx33, 9230020A06Rik, Fbxo39, Mir6338, Mybbp1a, Zzef1, Cyb5d2, ENSMUSG00000105756, Atp2a3, Camkk1, 4732414G09Rik, P2rx5, Ctns, Shpk, Trpv3, Aspa, Rap1gap2, Pafah1b1, Mettl16, Tsr1,
Mir132, Mir212, Wdr81, Tlcd2, Scarf1, Slc43a2, Pitpna, ENSMUSG00000085088, Dbil5, Gemin4, Abr, Cpd, Blmh, Ankrd13b, Pipox, Sez6, Fam222b, Traf4, Supt6, Sdf2, Bltp2, Spag5, Foxn1, Tmem97, Wsb1,
Nf1, Rab11fip4, Gm23293, Mir365-2, ENSMUSG00000083395, Utp6, Suz12, Crlf3, Atad5, 5730455P16Rik, Myo1d, Cct6b, Zfp830, Lig3, Gm11423, Fndc8, Pex12, Ccl5, Wfdc21, Hnf1b, Dusp14, Tada2a, Mrm1, Myo19, Pigw,
Ca4, Rpl13-ps1, Usp32, Appbp2, Appbp2os, ENSMUSG00000088136, Tbx2, Rnft1, Cltc, Ypel2, Gdpd1, Gm11479, Ska2, Prr11, Trim37, Gm11491, Ppm1e, ENSMUSG00000095969, ENSMUSG00000098943, ENSMUSG00000105025, Mtmr4, Supt4a, Mks1, Dynll2, Vezf1,
ENSMUSG00000018378, ENSMUSG00000108634, Akap1, Trim25, Dgke, Nog, Cox11, Stxbp4, Wfikkn2, Rsad1, Chad, Xylt2, Gm11542, ENSMUSG00000089404, Kat7, Gm11520, Nxph3, Igf2bp1, Gm37179, Ube2z, Hoxb9, Hoxb6, Hoxb5, ENSMUSG00000075589, Skap1,
ENSMUSG00000075586, Gm11537, ENSMUSG00000081249, Copz2, Mir152, Cdk5rap3, D030028A08Rik, Pnpo, Sp2, Sp6, Epop, ENSMUSG00000085586, ENSMUSG00000093004, ENSMUSG00000082715, Gm11629, Cdk12, Stard3, 1700003D09Rik, Tcap, Erbb2, Zpbp2, Lrrc3c, Gm22059, Gm12359, Igfbp4,
A830036E02Rik, Krt40, Krtap3-1, Krtap2-21, Krtap2-20, ENSMUSG00000082344, Gm52959, Gm52963, Krtap4-8, Krtap4-21, Krtap4-20, Krtap4-13, Krtap9-1, Krtap9-22, Krtap31-1, ENSMUSG00000086688, Krt33b, Krt32, Krt9, Eif1, Fkbp10, Kat2a, Rab5c, Hcrt, Cavin1,
Tubg2, Ezh1, Rpl27, LOC666331, Arl4d, ENSMUSG00000085594, ENSMUSG00000087339, Hdac5, Mir8101, Slc4a1, ENSMUSG00000092641, Fzd2, Meioc, Adam11, Fam187a, Mir6931, ENSMUSG00000092371, ENSMUSG00000078635, Arhgap27, Rprml, Gosr2, C130046K22Rik, Wnt3, Nsf, Arf2,
Crhr1, Sppl2c, Mapt, ENSMUSG00000106014, ENSMUSG00000082706, Gm11639, ENSMUSG00000081965, Cyb561, Gm9910, Ace, Kcnh6, Taco1, ENSMUSG00000085255, Map3k3, ENSMUSG00000088702, Ern1, Tex2, Ddx5, Bptf, Gm11715, Gm11716, Helz, ENSMUSG00000059706, Cacng4, ENSMUSG00000087184,
Prkca, Axin2, Rgs9, Gna13, Gm11696, ENSMUSG00000081088, Cdc42ep4, 1700092K14Rik, Cd300lb, Gm11699, Cd300c, Rab37, Grin2c, Fads6, Otop2, ENSMUSG00000085072, Mir3968, Nt5c, Sumo2, Tmem94, Mir5621, Recql5os1, ENSMUSG00000087064, Unk, Unc13d,
Trim65, Fbf1, Evpl, Srp68, Galr2, Foxj1, Ubald2, Prpsap1, Sphk1, Sphkos, Cygb, Prcd, Jmjd6, Mettl23, Mgat5b, Snhg20, ENSMUSG00000088529, Mir6516, ENSMUSG00000093083, Gm11730, Gm11729, Tnrc6c, ENSMUSG00000088119, Cep295nl, Cant1,
Engase, Gm11748, Mir6934, A930037H05Rik, Gm11766, Mir338, Mir3065, ENSMUSG00000093075, Bahcc1, ENSMUSG00000085501, Fscn2, Nploc4, Pde6g, Gcgr, ENSMUSG00000084983, Ppp1r27, Alyref, Anapc11, Pcyt2, Rac3, Dcxr, Cbr2, Fasn, Ccdc57, Tex19.2,
Tex19.1, Wdr45b, Mir7236, Tbcd, Metrnl, Rab10os, Rab10, ENSMUSG00000118499, Dtnb, Dnmt3a, Efr3b, Dnajc27, Adcy3, Cenpo, Ptrhd1, Wdcp, Ubxn2a, Atad2b, Klhl29, Ldah, ENSMUSG00000112694, Gm48898, Sdc1, ENSMUSG00000096940, Laptm4a,
Matn3, Kcns3, 4930511A02Rik, Cyria, Mycn, Gm35208, Gm48209, ENSMUSG00000114066, 4930448C13Rik, Trib2, Gm48584, Gm48607, Ntsr2, Greb1, Cimip5, Mir3066, ENSMUSG00000113246, Gm49326, Gm48525, Gm48667, 1700030C10Rik, Gm20535, Cpsf3, ENSMUSG00000062352, Iah1,
Gm19196, Gm47385, Cys1, Gm9318, Kidins220, ENSMUSG00000113774, ENSMUSG00000113745, 4930549C15Rik, Rnf144a, Mir6538, Rps7, Gm31508, Alkal2, ENSMUSG00000112546, Gm48117, Gm6993, Gm47928, Ccdc71l, Sypl1, Gm16267, Twist1, Tspan13, Bzw2, Ankmy2, Crppa,
ENSMUSG00000091007, Gm48613, Scin, Stxbp6, Foxg1, Gm43517, Prkd1, G2e3, Scfd1, Heatr5a, Nubpl, ENSMUSG00000113179, Gm6218, Sptssa, Cfl2, ENSMUSG00000113209, Baz1a, Gm20403, Psma6, ENSMUSG00000112348, Brms1l, Gm5184, Nkx2-9, Ttc6, Sstr1,
Clec14a, Gm2649, Gemin2, ENSMUSG00000112851, Gm20049, Mdga2, Rps29, ENSMUSG00000099021, ENSMUSG00000105788, ENSMUSG00000106279, Lrr1, Mgat2, Rpl36al, Klhdc1, Klhdc2, Gm24449, Sos2, L2hgdh, Dmac2l, Cdkl1, ENSMUSG00000020992, ENSMUSG00000113898, Nin, Pygl, Trim9,
ENSMUSG00000112945, Tmx1, Psma3, Timm9, 2700049A03Rik, 1700083H02Rik, Jkamp, L3hypdh, Ccdc175, Rtn1, Lrrc9, Dhrs7l, 4930447C04Rik, Six6, Gm26709, Six4, Mnat1, Prkch, Syt16, Sertad4b-ps, Gm39473, Kcnh5, Syne2, Mthfd1, Gm47525,
Hspa2, 4930426I24Rik, Plekhg3, Mir5135, Atp6v1d, Eif2s1, Plek2, Pigh, Zfp36l1, ENSMUSG00000097729, Gm47767, Exd2, Galnt16, ENSMUSG00000097801, ENSMUSG00000044062, Plekhd1, Pcnx1, Rgs6, Dpf3, Rbm25, Riox1, Gm26571, Heatr4, Acot1, Acot4,
ENSMUSG00000113475, Acot3, Gm40474, Zfp410, Gm47484, Entpd5, Bbof1, Syndig1l, Isca2, Npc2, Gm17193, Gm46369, Nek9, ENSMUSG00000113940, ENSMUSG00000091942, Angel1, Lrrc74a, Pomt2, Snw1, ENSMUSG00000113011, ENSMUSG00000113617, Dio2, Gm26512, ENSMUSG00000086689, Flrt2,
ENSMUSG00000112590, ENSMUSG00000112004, Spata7, Gm26839, Gm48147, Gm48296, Calm1, Rps6ka5, Gm25801, Mir1190, Tc2n, Atxn3, Slc24a4, Gm16339, Chga, Itpk1, Btbd7, Unc79, Fam181a, Gm29508, ENSMUSG00000055271, Serpina1f, Gsc, ENSMUSG00000114826, Dicer1,
Clmn, ENSMUSG00000088789, Tcl1, Tunar, Gm2721, Atg2b, Gskip, Gm32635, Gm16087, Gm15208, Ccnk, Setd3, Ccdc85c, ENSMUSG00000097847, Eml1, Mir342, Degs2, Wars1, ENSMUSG00000113306, Gm34081, Gm27528, Meg3, Mir3071, Mir432, Mir136,
Gm23736, Gm22981, AF357341, Mir882, Mir543, Mir666, Gm47188, Gm34785, Dio3, ENSMUSG00000113512, Ppp2r5c, Gm48405, Rcor1, Amn, Mark3, 2810029C07Rik, Atp5mj, Siva1, ENSMUSG00000103898, Cdca4, Mir6941, Jag2, Crip2, Crip1, Tedc1,
Igha, Ighd3-2, ENSMUSG00000106239, Gm48620, Dync2i1, Esyt2, Dnah11, Sp4, Itgb8, Gm19163, 2810429I04Rik, Gdi2, Asb13, Net1, Larp4b, Gm16419, Actn2, Edaradd, Gm48682, Gm47884, Gli3, ENSMUSG00000097806, Gm48928, Yae1d1, Gm48778,
Vps41, Gm26172, Amph, Stard3nl, Gm42683, Sfrp4, Or2b28, Or2w6, H2ac14-ps, ENSMUSG00000105238, H2bc14, H3c11, Pom121l2, H4c9, H4c8, Gm11335, H3c8, H2bc9, H4c6, H2bc8, H2ac8, ENSMUSG00000104771, H2bc6, ENSMUSG00000080741, H2bc4,
H2ac6, ENSMUSG00000104997, H1f2, H1f1, H2bc1, H2ac1, D130043K22Rik, Aldh5a1, ENSMUSG00000086448, Mrs2, Dcdc2a, E2f3, Agtr1a, Hus1b, Exoc2, ENSMUSG00000056257, Foxc1, Serpinb6b, Serpinb6c, Serpinb6a, 1110046J04Rik, Bphl, Gm15908, Gm48763, Ssr1

Transcription factor: Myog (myogenin)
